Organism: Homo sapiens
Source: Rat Genome Database disease ontology annotations
Evidence codes: IEP expression pattern

Genes annotated directly (2):
- KISS1R (KISS1 receptor): IEP PMID:11994395
- VEGFC (vascular endothelial growth factor C): disease progression, IEP PMID:12203051

Further genes annotated to more specific terms (8):
BIRC3, BIRC5, FH, MET, MIR210, MYC, PRCC, XIAP

Disease: papillary carcinoma
A carcinoma that is derives from epithelial cells with finger like projections.
Identifier: DOID:3113
Synonyms: papillary carcinomas
Parent terms: is a carcinoma; is a squamous cell neoplasm
Child terms with annotated genes: papillary renal cell carcinoma (8)
